Set: ITGB1-DT
Species: Homo sapiens
Database: Enrichr library lncHUB lncRNA Co-Expression
Set type: genes whose expression correlates most with the named gene across public RNA-seq samples
Resource: https://amp.pharm.mssm.edu/lnchub/

Genes (100):
- ABCC3 (ATP binding cassette subfamily C member 3)
- AGFG2 (ArfGAP with FG repeats 2)
- AGT (angiotensinogen)
- AKAP7 (A-kinase anchoring protein 7)
- ALB (albumin)
- AMBP (alpha-1-microglobulin/bikunin precursor)
- ANXA13 (annexin A13)
- ANXA4 (annexin A4)
- ANXA9 (annexin A9)
- APCS (amyloid P component, serum)
- APOC2 (apolipoprotein C2)
- APOC4-APOC2 (APOC4-APOC2 readthrough (NMD candidate))
- ARRDC2 (arrestin domain containing 2)
- ART4 (ADP-ribosyltransferase 4 (inactive) (Dombrock blood group))
- ASGR2 (asialoglycoprotein receptor 2)
- ASL (argininosuccinate lyase)
- C5 (complement C5)
- C8G (complement C8 gamma chain)
- CA9 (carbonic anhydrase 9)
- CHST4 (carbohydrate sulfotransferase 4)
- CIAO2A (cytosolic iron-sulfur assembly component 2A)
- CREB3L3 (cAMP responsive element binding protein 3 like 3)
- CRP (C-reactive protein)
- CYP3A5 (cytochrome P450 family 3 subfamily A member 5)
- DCDC2 (doublecortin domain containing 2)
- DEPDC1B (DEP domain containing 1B)
- DNAJC22 (DnaJ heat shock protein family (Hsp40) member C22)
- ERICH5 (glutamate rich 5)
- ETFB (electron transfer flavoprotein subunit beta)
- EXT1 (exostosin glycosyltransferase 1)
- F2 (coagulation factor II, thrombin)
- F5 (coagulation factor V)
- FAM169BP (family with sequence similarity 169 member B, pseudogene)
- FAM47E-STBD1 (FAM47E-STBD1 readthrough)
- FGA (fibrinogen alpha chain)
- FGB (fibrinogen beta chain)
- FGFR4 (fibroblast growth factor receptor 4)
- FGG (fibrinogen gamma chain)
- FGL1 (fibrinogen like 1)
- GAMT (guanidinoacetate N-methyltransferase)
- GC (GC vitamin D binding protein)
- GJB1 (gap junction protein beta 1)
- GMNN (geminin DNA replication inhibitor)
- GOLT1A (golgi transport 1A)
- GOT1 (glutamic-oxaloacetic transaminase 1)
- HABP2 (hyaluronan binding protein 2)
- HKDC1 (hexokinase domain containing 1)
- HSD17B11 (hydroxysteroid 17-beta dehydrogenase 11)
- HSD17B2 (hydroxysteroid 17-beta dehydrogenase 2)
- HSD3B7 (hydroxy-delta-5-steroid dehydrogenase, 3 beta- and steroid delta-isomerase 7)
- HTATIP2 (HIV-1 Tat interactive protein 2)
- HYAL1 (hyaluronidase 1)
- IGFBP1 (insulin like growth factor binding protein 1)
- IL15RA (interleukin 15 receptor subunit alpha)
- INHBE (inhibin subunit beta E)
- ITGB1 (integrin subunit beta 1)
- ITIH2 (inter-alpha-trypsin inhibitor heavy chain 2)
- ITIH4 (inter-alpha-trypsin inhibitor heavy chain 4)
- KAAG1 (kidney associated DCDC2 antisense RNA 1)
- KIFC3 (kinesin family member C3)
- LBP (lipopolysaccharide binding protein)
- LPGAT1 (lysophosphatidylglycerol acyltransferase 1)
- LRG1 (leucine rich alpha-2-glycoprotein 1)
- MBOAT4 (membrane bound ghrelin O-acyltransferase MBOAT4)
- MKKS (MKKS centrosomal shuttling protein)
- MPST (mercaptopyruvate sulfurtransferase)
- NEURL3 (neuralized E3 ubiquitin protein ligase 3)
- NR1H4 (nuclear receptor subfamily 1 group H member 4)
- NR5A2 (nuclear receptor subfamily 5 group A member 2)
- ONECUT1 (one cut homeobox 1)
- OR12D2 (olfactory receptor family 12 subfamily D member 2)
- OR2I1 (olfactory receptor family 2 subfamily I member 1 (gene/pseudogene))
- PAQR9 (progestin and adipoQ receptor family member 9)
- PIK3AP1 (phosphoinositide-3-kinase adaptor protein 1)
- PLGLB1 (plasminogen like B1)
- POLD4 (DNA polymerase delta 4, accessory subunit)
- PROX1 (prospero homeobox 1)
- PTP4A1 (protein tyrosine phosphatase 4A1)
- RIC8B (RIC8 guanine nucleotide exchange factor B)
- SCTR (secretin receptor)
- SEC14L4 (SEC14 like lipid binding 4)
- SERPINA1 (serpin family A member 1)
- SERPINA2 (serpin family A member 2 (gene/pseudogene))
- SERPING1 (serpin family G member 1)
- SH2D3A (SH2 domain containing 3A)
- SLC35C1 (solute carrier family 35 member C1)
- SLC5A9 (solute carrier family 5 member 9)
- SPR (sepiapterin reductase)
- STBD1 (starch binding domain 1)
- TESC (tescalcin)
- TEX19 (testis expressed 19)
- TM4SF4 (transmembrane 4 L six family member 4)
- TM4SF5 (transmembrane 4 L six family member 5)
- TMEM156 (transmembrane protein 156)
- TMEM86B (transmembrane protein 86B)
- TSPO2 (translocator protein 2)
- UBD (ubiquitin like modifier D)
- UGT2B15 (UDP glucuronosyltransferase family 2 member B15)
- UNC5CL (unc-5 family C-terminal like)
- VTN (vitronectin)
